# Leukemia, Chronic T-Cell_T lymphocyte_GSE5788

Organism: Homo sapiens
Source: Harmonizome dataset GEO Signatures of Differentially Expressed Genes for Diseases
Set type: disease perturbation
Association: gene-disease associations by differential expression of gene following disease perturbation
Measurement: gene expression by microarray

Increased expression (300):
DDRGK1, CELSR2, ARHGDIA, CSPP1, PPP2R5D, POLR2E, SMARCC1, SCAP, YWHAZ, GCLC, RRP1B, TAOK2, PGAP2, NOC2L, DEDD, PDCD6IP, IFNGR2, PUF60, VPS8, CHD4, HMBS, PSMF1, ZNF263, PFKFB1, WIPI2,
DESI1, FAM50B, MEST, RBM42, ADNP, GAL3ST4, LARP1, PMS2P3, KAT2A, ZNF7, ZZZ3, PMS2P1, ANKS1A, SCN11A, UBAP2L, CCNG2, UBAP2, GNA11, CLCN1, SMARCC2, WHR1, SEPTIN9, GPAA1, RBMS1, DOLPP1,
CAPN5, RCOR1, VDAC3, FKBP1A, AMPD2, IPO4, RABEP2, ARK2N, MYG1, SLC25A32, WWC1, TBC1D8, TLE2, BRMS1, TBC1D9B, SLC25A5, AAMP, MBOAT1, INTS11, NEO1, SRPK1, CCHCR1, ANAPC1, MTDH, SAXO6,
RPS6KA4, FZD6, TMED3, TMEM147, DHX29, GGT1, MCM2, ROGDI, POLB, HAUS4, TARBP2, FBXO46, XKR8, MPP1, CAMTA2, AGPS, PRMT3, NAA60, ITPR3, POLD2, PTDSS1, NUTF2, RBM28, RSPH4A, APOO,
CNNM3, MYDGF, DUT, ZMYM4, C1QTNF3, PDIA5, SMARCE1, DNPEP, CCND3, DDX19A, MYL5, UBE3B, PI4KB, CNTFR, ZNF593, ATP6AP1, TRAPPC3, ATXN10, ATAD3A, COMMD10, SPEN, NFATC1, NME1, FAM149A, UIMC1,
STOML2, DGAT1, IDH3B, IPO13, QARS, ANAPC15, ZNF592, TIMM13, TCEA1, MRTFB, TRAPPC9, BRD4, PGK1, TMCC2, PAICS, SHC1, PRKCZ, RPL35, NFS1, CRELD2, RFX5, ARF4, KIAA0753, NCBP3, OR7E38P,
OVGP1, E2F1, E2F4, BCS1L, BCR, BLMH, MRPS12, TNRC6B, PRPF31, VPS13B, NBN, TEX10, CHPF, TBC1D13, GPS2, NUDT3, VWA8, MYBBP1A, GCAT, WDR70, FLOT1, RXYLT1, ZNF783, CDK13, CHGB,
CPNE3, DAG1, MINDY1, TATDN2, AGAP4, MTA1, SLC66A2, LYST, RABAC1, RPSAP20, AHCY, SIK3, ZFAND3, ZMYM3, U2AF2, VPS52, SKIC8, TJAP1, MRPS35, SMPD1, METTL1, KLHDC4, PRR14, ETHE1, TUBGCP4,
PDCD11, COL6A2, NAPA, RHOT2, IDH3A, POLDIP2, DEAF1, HSD17B8, MBTPS1, PSME3, MDH2, TOP2B, ARHGEF1, NDUFA10, METTL9, UBN1, SSX2IP, UROS, ZNF629, ARMCX3, ACTMAP, UBE2H, PSMD9, NOL10, ERAL1,
RAB1B, PTPRU, THADA, NDRG2, LYPLA1, XYLT1, SYNGR2, USP4, SRD5A1, TERF1, PGLS, PRY, ACF, PAXIP1, ARFGAP2, MFN2, POMGNT1, MRPS2, ABL1, CYC1, EEIG1, RING1, TXN2, ARAP1, ANGEL1,
MTFR1, NSFL1C, POLR3B, MCAT, PRMT5, GUCA1B, AMPD1, EIF3B, PKNOX2, AFG3L2, NECAB3, TMEM131, G6PC3, BBLN, SETD5, CNOT4, SIGLEC1, MYO5C, MACROH2A1, TOR1A, EDEM2, EIF4EBP1, LETMD1, AATF, DDX39A,
ARFGEF1, CARM1, CYB5A, GAK, DMXL2, BBS1, TAFAZZIN, ERGIC3, RFX7, DDX41, EIF3I, PCCB, ABHD4, CYREN, PINK1, ZNF32, MRPL15, TMEM14B, MGRN1, TRAPPC6A, ILF3, BOLA1, SIRT2, MPI, MAGI1

Decreased expression (300):
CD59, GCH1, CALM1, PTGES3, SEL1L3, SON, RABGAP1L, RNF114, HMGB1, RBBP7, CHN1, KLHL2, CMTM6, ZNF350, PHIP, CFLAR, RCBTB2, CLINT1, EVI2B, DENND10, PRPF38B, RO60, GGA2, GBP2, CDK11A,
TAF9, GALNT11, DCLRE1C, TNPO3, TRAV8-3, BUB3, MT1X, C1orf174, PJA2, CMC2, CDS2, WASHC2A, CTNNB1, MED13, TGFBR3, ZNF292, MARF1, PLAAT4, KIF3A, SCAF11, NRBP1, ZDHHC6, LAX1, TMEM87A, TBK1,
SNURF, SUSD6, KAT2B, LMBRD1, CNOT2, OGA, CASP4, CLEC2B, GMFG, ARF6, PHF11, GNB5, KRAS, FAM32A, TRIP11, WASHC2C, CYLD, MBP, SET, PNRC2, RSBN1, TMEM59, OFD1, TRAPPC10, MKRN1,
DDX5, FYN, ACSL3, SAV1, TTC36, PPP2R1B, RAD17, RNF4, MSL3, PGRMC1, CALM2, LSM3, NDUFB8, TRAPPC4, MALT1, CUL2, SRP14, VEZF1, CCDC28A, ANXA7, THAP11, POP4, YME1L1, C9orf78, NTAN1,
SOCS5, TRPC1, FUBP1, THUMPD1, FBXO7, H2AZ1, SS18L2, COIL, ZNF24, IMP3, WSB2, PNMA1, ANKRD12, TCAF1, MPC1, PIKFYVE, AKIRIN1, DPP8, HLA-E, RAB35, PRPF3, SERINC1, ITK, MBD4, ATG5,
WDR37, CCL5, BTD, SECISBP2, PSMD6, PLPP1, NUCKS1, MOB1A, LPIN1, GMEB1, ARRB1, UBE2N, PCF11, CNOT7, PSMA2, ROCK1, AIP, SRP19, ANKRD49, SEC23A, PGRMC2, CTR9, RSRC1, USP1, JAK1,
LGALS8, ADAM17, DUSP12, TPR, ABCB1, GALC, GOLGA8H, EIF3A, SLC25A13, TSC1, ANKRD6, NEDD9, SNX2, PAFAH2, CNBP, MT1F, ZNF43, RIT1, ARL6IP1, PSME4, ZBED5, STK24, PPWD1, RFC5, RANBP6,
HECA, GTF2F1, CIB1, TIGAR, OTUB2, CLSTN1, MMADHC, CDC14B, BMPR2, CD84, FDX1, PARP12, SRSF7, SELENOT, DPM1, CUTC, ANAPC5, SPG21, HTRA2, WIPF2, PNISR, TNFSF12, RDX, ACAT1, DYNLT3,
RAC1, ADAR, UBXN7, LUZP1, DDB2, APOBEC3G, HOPX, PPIA, THAP7, WAC, SLC25A28, CRYBG1, TAB2, UBE2G1, TMEM127, TIAL1, CDKN2C, PCM1, SERF1B, CDKN1B, TCP1, NIPA2, TAPBP, LYRM1, PHF10,
COX5B, LSM8, BECN1, ADRB2, C6orf120, TMEM50A, PAM, STX8, TMEM109, EED, CUL5, DCUN1D4, SNX6, CRTAM, KPNA6, MORC3, RRAGA, MED17, DERL2, SRSF9, PSMD12, SDF2, SNRPD1, SREK1IP1, N4BP2L2,
COX6A1, MLLT10, RLIG1, RIOX1, ENO2, RNF25, TBX21, NUP205, KDM6A, C1orf50, LAPTM4A, ISCU, APOL6, PNRC1, EIF2B5, TULP4, ZBTB38, PSMB1, SYT11, MYCBP2, ZMPSTE24, MAN2A1, USP15, RPS27L, HNRNPU,
TLE5, PIP4K2A, RNF113A, PEX26, CDV3, DNAJA2, ZBED1, GZMK, KIR2DS2, UFL1, FCHSD2, ZNF506, WDR55, GNAI3, PDP1, PPP6C, TRDV3, PIP4K2C, PIAS1, MT2A, TAF5, RAP1B, CD6, SMYD2, IL2RB

Study: GSE5788
Link: http://www.ncbi.nlm.nih.gov/geo/query/acc.cgi?acc=GSE5788
